internal male genital organ
Homo sapiens, TISSUES (Jensen lab), knowledge channel; confidence from 1 to 5

The internal organs in the male that are concerned with reproduction, including the testis, epididymis, ductus deferens, seminal vesicle, ejaculatory duct, prostate, and bulbourethral gland.

Identifier: BTO:0003096
Parent terms: part of male reproductive system
Child terms with annotated genes: epididymis (43); prostate gland (448); seminal vesicle (3); testis (3755)
Aspect: BrendaTissueOBO

Genes annotated directly: confidence 4, UniProtKB-RC (4151):
A2M, A8K613_HUMAN, AACS, AANAT, AATF, ABCA12, ABCA5, ABCA8, ABCB5, ABCC10, ABCC11, ABCC12, ABHD1, ABHD12, ABHD15, ABHD17A, ABHD2, ABRAXAS1, ABT1, ACACA, ACAD10, ACBD5, ACE, ACE2, ACKR3,
ACOT9, ACP3, ACP4, ACR, ACRV1, ACSBG1, ACSBG2, ACSL1, ACSL4, ACSL6, ACSS1, ACTA1, ACTG2, ACTL6A, ACTL7A, ACTL7B, ACTL8, ACTL9, ACTR1A, ACTR1B, ACTR8, ACTRT1, ACTRT2, ACVR2A, ACYP1,
ADAD1, ADAD2, ADAM11, ADAM18, ADAM2, ADAM20, ADAM21, ADAM28, ADAM29, ADAM30, ADAM32, ADAM33, ADAM7, ADAMTS13, ADAMTSL1, ADAMTSL5, ADARB1, ADCK5, ADCY10, ADCY5, ADCYAP1, ADCYAP1R1, ADD1, ADGB, ADGRA2,
ADGRF2P, ADGRF4, ADGRG1, ADGRG2, ADH1B, ADK, ADNP2, ADO, ADORA3, ADPGK, ADPRM, ADRA1A, ADRA1D, ADRA2A, ADRB2, ADSS1, AFF2, AFF3, AFG2A, AGBL1, AGBL2, AGBL3, AGBL5, AGFG1, AGPAT3,
AGXT2, AHCTF1, AHCY, AHCYL1, AHI1, AHNAK2, AIDA, AIF1, AIG1, AJUBA, AK4, AK7, AK8, AK9, AKAP1, AKAP12, AKAP13, AKAP14, AKAP3, AKAP4, AKAP8, AKNAD1, AKR1B15, AKR1E2, AKT1S1,
AKT3, AL117481, ALDH1A2, ALDH1B1, ALDH3A2, ALDH5A1, ALDH9A1, ALDOA, ALG13, ALG5, ALKBH2, ALKBH6, ALKBH7, ALMS1, ALS2CL, AMBRA1, AMHR2, AMOTL1, AMPD2, AMPD3, AMPQ_HUMAN, ANAPC11, ANAPC4, ANAPC7, ANGEL1,
ANHX, ANKAR, ANKEF1, ANKIB1, ANKLE2, ANKMY1, ANKMY2, ANKRD12, ANKRD13A, ANKRD13B, ANKRD20A1, ANKRD23, ANKRD26, ANKRD27, ANKRD28, ANKRD34A, ANKRD37, ANKRD49, ANKRD6, ANKRD7, ANLN, ANO1, ANO10, ANO4, ANO6,
ANP32B, ANTXR1, AOPEP, AP1M2, AP2A2, AP2B1, AP3M1, AP3M2, AP4E1, AP5S1, APLF, APLP2, APMAP, APOA1, APOBEC4, APOL3, APOLD1, APPBP2, AQP5, AQP8, AR, AREL1, ARFGAP1, ARFGAP2, ARFGAP3,
ARFGEF1, ARFIP2, ARG2, ARGLU1, ARHGAP11A, ARHGAP11B, ARHGAP12, ARHGAP19, ARHGAP20, ARHGAP22, ARHGAP27, ARHGAP30, ARHGAP33, ARHGAP36, ARHGAP42, ARHGAP44, ARHGAP45, ARHGAP5, ARHGEF10, ARHGEF12, ARHGEF26, ARHGEF3, ARHGEF39, ARHGEF40, ARHGEF6,
ARHGEF7, ARID2, ARID3B, ARID4B, ARIH2OS, ARL1, ARL13A, ARL15, ARL4C, ARL6, ARL8B, ARMC10, ARMC12, ARMC3, ARMCX3, ARMCX4, ARMH4, ARNT, ARPC4, ARPC4-TTLL3, ARPP21, ARRB2, ARRDC4, ARSA, ARSB,
ARSD, ARSK, ART3, ART5, ARV1, ASAH1, ASAP3, ASB14, ASB17, ASB5, ASB7, ASB9, ASCC3, ASF1B, ASIC3, ASMTL, ASNS, ASPG, ASPSCR1, ASRGL1, ASXL1, ASXL2, ASXL3, ASZ1, ATAD2,
ATE1, ATF7IP2, ATG10, ATG16L1, ATG4A, ATG4B, ATG4C, ATG7, ATG9A, ATIC, ATL2, ATL3, ATP10A, ATP11B, ATP11C, ATP1A4, ATP2C2, ATP5F1A, ATP5IF1, ATP5MK, ATP5PO, ATP6AP1, ATP6AP2, ATP6V0A1, ATP6V1E2,
ATP8A2, ATP8B2, ATP8B3, ATP9B, ATPAF1, ATPSCKMT, ATRIP, ATXN2L, ATXN7, AUH, AURKAIP1, AURKC, AZGP1, AZIN2, B2R5R8_HUMAN, B2RA73_HUMAN, B3GALNT2, B3GLCT, B3GNT2, B4DIM8_HUMAN, B4DLE8_HUMAN, B4GALNT2, B4GALNT3, B4GALT1, BAG2,
BAG3, BAGE5, BAHD1, BANF2, BAP1, BARHL1, BAZ1A, BAZ2A, BAZ2B, BBC3, BBIP1, BBOF1, BBS4, BBS5, BBX, BCAP29, BCAR1, BCAR3, BCKDHB, BCL2, BCL2L13, BCL9L, BCLAF1, BDP1, BIRC2,
BIRC8, BLOC1S3, BLTP1, BLTP2, BLVRA, BLZF1, BMP2K, BMP8B, BMPR1A, BMPR1B, BMX, BOD1, BOD1L1, BOD1L2, BOLL, BPIFA3, BPIFB1, BPIFB2, BPNT2, BRAF, BRAP, BRAT1, BRCA1, BRD4, BRD8,
BRDT, BRF1, BRME1, BRMS1, BRS3, BRSK1, BSPH1, BSPRY, BTBD1, BTBD6, BTBD7, BTBD9, BTG4, BTRC, BUB1, BUB3, C10orf90, C11orf52, C16orf46, C16orf78, C18orf32, C18orf54, C19orf18, C1orf159, C1orf198,
C1orf56, C1QTNF6, C1QTNF7, C1QTNF9, C1QTNF9B, C20orf141, C2CD2, C2CD3, C2orf66, C2orf69, C3orf38, C5orf46, C9orf57, C9orf72, C9orf78, CAB39, CABIN1, CABLES1, CABS1, CABYR, CACHD1, CACNA1H, CACUL1, CACYBP, CADPS2,
CALCOCO1, CALHM6, CALML4, CALR3, CAMK2B, CAMP_HUMAN, CAMSAP1, CAMSAP3, CAND1, CAND2, CAP2, CAPG, CAPN11, CAPS2, CAPSL, CAPZA3, CARF, CARHSP1, CARS1, CASC3, CASKIN2, CASP1, CASP4, CAST, CATSPER1,
CATSPER2, CATSPERD, CATSPERE, CATSPERG, CBFA2T2, CBLB, CBLL1, CBLL2, CBY2, CC2D1B, CCAR2, CCDC110, CCDC116, CCDC126, CCDC13, CCDC136, CCDC14, CCDC146, CCDC180, CCDC181, CCDC38, CCDC39, CCDC40, CCDC59, CCDC6,
CCDC62, CCDC70, CCDC81, CCDC86, CCDC87, CCDC88A, CCDC90B, CCDC91, CCDC92, CCDC93, CCDC9B, CCIN, CCNA1, CCNB2, CCNB3, CCNG1, CCNI, CCNL1, CCNL2, CCNY, CCNYL1, CCP110, CCRL2, CCT2, CCT5,
CCT6B, CCZ1, CCZ1B, CD2BP2, CD300LG, CD46, CD52, CDADC1, CDC14B, CDC20, CDC25B, CDC25C, CDC42BPA, CDC42EP3, CDC42EP4, CDC50A, CDC50CP, CDC7, CDCA2, CDCA3, CDH12, CDH13, CDH2, CDH24, CDH3,
CDHR1, CDIP1, CDIPT, CDK10, CDK12, CDK14, CDK15, CDK16, CDK17, CDK19, CDK2AP1, CDK5, CDK5RAP2, CDK8, CDKAL1, CDKL3, CDKN2AIP, CDNF, CDR2, CDY1, CDY1B, CDY2A, CDY2B, CDYL, CEACAM19,
CEACAM21, CEBPZ, CELA2A, CELA3A, CELF1, CEND1, CENPC, CENPI, CENPP, CENPU, CEP104, CEP112, CEP120, CEP128, CEP135, CEP152, CEP164, CEP170, CEP19, CEP192, CEP290, CEP43, CEP44, CEP70, CEP76,
CEP85, CEP85L, CEP95, CEP97, CERS3, CES2, CETN1, CETN3, CFAP221, CFAP263, CFAP43, CFAP45, CFAP46, CFAP52, CFAP53, CFAP54, CFAP58, CFAP65, CFAP70, CFAP74, CFAP91, CFD, CFH, CFL1, CGAS,
CGGBP1, CGREF1, CHCHD4, CHD1L, CHD5, CHDH, CHEK1, CHFR, CHIC1, CHKA, CHMP4A, CHMP4B, CHMP7, CHPF, CHPT1, CHST9, CHTF8, CHURC1-FNTB, CIAPIN1, CIB4, CILP, CIMAP1A, CIMAP3, CIMIP2A, CIP2A,
CIPC, CIRSR, CIZ1, CKAP2, CKAP2L, CKS1B, CLASP1, CLASP2, CLCN2, CLCN3, CLDN12, CLDN14, CLDN5, CLDND2, CLEC10A, CLEC12B, CLEC1B, CLEC2D, CLEC4M, CLGN, CLMN, CLN3, CLPB, CLPSL1, CLPX,
CLTC, CLTCL1, CLU, CLUH, CMPK2, CMTM1, CMTM2, CMTM6, CMTR1, CMTR2, CNBD2, CNEP1R1, CNKSR2, CNN1, CNNM1, CNNM3, CNOT1, CNOT10, CNOT12, CNOT2, CNOT4, CNOT6L, CNOT7, CNOT8, CNST,
CNTD1, CNTN3, CNTN4, CNTROB, COA6, COA7, COBL, COG2, COG4, COG5, COL13A1, COL23A1, COL6A5, COMMD4, COP1, COPB1, COPB2, COPE, COPS7B, COQ9, COTL1, COX17, COX20, COX6A1, COX6B2,
COX7A2L, COXFA4L3, CPD, CPEB3, CPLANE1, CPNE4, CPS1, CPSF2, CPXCR1, CPXM2, CRAMP1, CRCP, CREB1, CREBRF, CREM, CRISP2, CRISPLD1, CRISPLD2, CRY1, CRY2, CRYBG3, CRYGB, CRYGD, CRYZ, CRYZL1,
CS, CSE1L, CSMD3, CSNK1A1L, CSNK1G2, CSNK1G3, CSPP1, CSRP3, CST6, CST8, CST9L, CSTF1, CSTF2T, CSTF3, CSTL1, CT83, CTAGE1, CTAGE4, CTAGE8, CTCFL, CTNNA1, CTNNA2, CTNNBL1, CTNND1, CTNS,
CTPS1, CTPS2, CTRB2, CTSF, CTSL, CTSS, CTSZ, CTTN, CUL2, CUL3, CUL4B, CUL5, CUL7, CUL9, CWC22, CWF19L2, CXCL10, CXCL16, CXCR3, CXorf66, CXXC1, CYB561, CYB5B, CYB5R1, CYB5R2,
CYB5R3, CYB5R4, CYLC1, CYLC2, CYP11A1, CYP27C1, CYP39A1, CYP4F22, CYS1, CYTH1, CYTH2, CYTIP, DAGLB, DALRD3, DAOA, DAP3, DARS2, DAW1, DAZ1, DAZ2, DAZ3, DAZ4, DAZAP1, DAZAP2, DAZL,
DBF4, DBN1, DCAF1, DCAF11, DCAF12, DCAF13, DCAF15, DCAF16, DCAF4, DCAF6, DCBLD2, DCDC1, DCP1B, DCST1, DCST2, DCTD, DCTN4, DCXR, DDAH1, DDHD1, DDHD2, DDI1, DDI2, DDIAS, DDX10,
DDX11, DDX19B, DDX20, DDX24, DDX25, DDX28, DDX3Y, DDX4, DDX43, DDX52, DDX53, DDX55, DECR2, DEDD, DEFB105A, DEFB105B, DEFB106A, DEFB106B, DEFB107A, DEFB107B, DEFB108B, DEFB118, DEFB119, DEFB121, DEFB123,
DEFB124, DEFB125, DEFB126, DEFB127, DEFB128, DEFB129, DEFB132, DEK, DENND1B, DENND2B, DENND2C, DENND5B, DENND6A, DENND6B, DEPDC5, DEPDC7, DERL3, DEUP1, DGAT2, DGCR8, DGKD, DGKE, DGKH, DHCR24, DHCR7,
DHDDS, DHODH, DHRS1, DHRSX, DHX15, DHX29, DHX32, DHX33, DHX36, DHX40, DHX57, DIAPH3, DIDO1, DIO2, DIPK1C, DIPK2A, DIS3, DIS3L2, DISP1, DKK2, DKKL1, DLEC1, DLGAP1, DLGAP2, DMAC1,
DMAC2, DMC1, DMD, DMPK, DMRT1, DMRT2, DMRT3, DMRTA1, DMRTA2, DMRTB1, DMRTC1, DMRTC2, DMTF1, DNAAF1, DNAAF11, DNAAF19, DNAAF3, DNAAF6, DNAH1, DNAH10, DNAH11, DNAH17, DNAH2, DNAH3, DNAH5,
DNAH7, DNAH8, DNAI1, DNAI2, DNAI4, DNAJA1, DNAJA4, DNAJB1, DNAJB12, DNAJB13, DNAJB14, DNAJB6, DNAJB8, DNAJC10, DNAJC15, DNAJC16, DNAJC25, DNAJC27, DNAJC5B, DNAJC5G, DNAL4, DNHD1, DNLZ, DNMT3A, DNMT3B,
DNTT, DNTTIP2, DOCK11, DOCK8, DONSON, DPEP2, DPEP3, DPP4, DPP8, DPPA3, DPPA4, DPT, DPY19L1, DPY19L2, DPY19L3, DPYSL2, DR1, DRC1, DRC11, DRC4, DRC7, DRC8, DRC9, DRG1, DSE,
DSG1, DSG4, DSN1, DSTN, DTL, DUOXA1, DUSP10, DUSP15, DUSP19, DUSP28, DUSP4, DUSP7, DYM, DYNC1I2, DYNC1LI2, DYNC2H1, DYNC2LI1, DYNLRB1, DYNLRB2, DYNLT1, DYRK1B, DYRK4, DZANK1, DZIP1, DZIP1L,
DZIP3, E2F7, E2F8, E9PME8_HUMAN, EARS2, EBF1, EBPL, ECD, ECHDC1, ECM1, ECM2, ECT2, EDC4, EDDM3A, EDDM3B, EDEM1, EDEM3, EDNRA, EDNRB, EDRF1, EEF1AKMT1, EEF1E1, EEF1G, EFCAB10, EFCAB12,
EFCAB13, EFCAB3, EFCAB5, EFCAB6, EFHB, EFHC2, EFHD2, EFNB3, EFR3A, EGFLAM, EGLN2, EGR2, EGR3, EHMT1, EID3, EIF2AK3, EIF2AK4, EIF2B3, EIF2B4, EIF2S3B, EIF3A, EIF3L, EIF4B, EIF4E, EIF4ENIF1,
EIF4G3, EIF5, EIF5A, EIF5AL1, EIF5B, ELAVL2, ELL2, ELMO1, ELMO2, ELMOD2, ELOA2, ELOVL2, ELOVL5, ELOVL7, ELP2, ELP4, EMC1, EMC10, EMILIN3, EML3, EML5, EML6, EMSY, ENAH, ENDOV,
ENGASE, ENKUR, ENOX1, ENPP2, ENPP3, ENPP6, ENSA, EP400, EPB41L5, EPC1, EPC2, EPHA10, EPHA6, EPHX1, EPHX2, EPPIN, EPPIN-WFDC6, EPPK1, EPRS1, EPS8, EPS8L2, EQTN, ERAP1, ERCC2, ERCC6L2,
ERFE, ERG, ERGIC1, ERGIC2, ERI1, ERI2, ERLIN2, ERLN, ERMARD, ERMP1, ERN1, ERO1B, ERP29, ERRFI1, ERVW-1, ESCO2, ESPN, ESR2, ESRRB, ESYT3, ETAA1, ETF1, ETFBKMT, ETNK2, ETV2,
ETV5, ETV6, EXD1, EXO1, EXOC1, EXOC3, EXOC3L2, EXOC4, EXTL3, EYA4, EZH2, F3, F8WCA3_HUMAN, FAF1, FAHD2B, FAIM, FAM107B, FAM111A, FAM131A, FAM133B, FAM13B, FAM162A, FAM163A, FAM170A, FAM184A,
FAM186B, FAM187B, FAM194C, FAM209A, FAM209B, FAM20A, FAM220A, FAM241B, FAM24B, FAM53A, FAM76B, FAM81B, FAM8A1, FAM9B, FAM9C, FANCB, FANCE, FANCM, FANK1, FAR2, FARP2, FARSA, FARSB, FASTK, FAT2,
FATE1, FBF1, FBH1, FBLIM1, FBXL19, FBXL22, FBXL5, FBXL7, FBXO11, FBXO15, FBXO21, FBXO24, FBXO31, FBXO33, FBXO38, FBXO4, FBXO7, FBXO9, FBXW5, FCER1A, FCGR2A, FDXR, FECH, FEM1C, FER,
FEZ2, FEZF1, FGD4, FGD5, FGF22, FGF8, FGFR1, FHL1, FHL5, FHOD1, FHOD3, FIGNL1, FIMP1, FIP1L1, FITM2, FKBP15, FKBP5, FLACC1, FLT3, FLYWCH1, FMNL3, FMO5, FMR1NB, FNBP4, FNDC1,
FNDC3A, FNDC3B, FNDC7, FNDC8, FNTB, FOLH1, FOXA1, FOXD4, FOXD4L1, FOXJ1, FOXM1, FOXP1, FRAT1, FREM1, FRK, FRMD1, FRMD4B, FRMD8, FRMPD1, FRYL, FSAF1, FSCB, FSCN1, FSCN3, FSD1,
FSHR, FTHL17, FTL, FUT4, FXR1, FXYD1, FYTTD1, G3BP1, GAA, GAB1, GABARAPL2, GABPB1, GABRB3, GAD1, GADL1, GAL3ST4, GALC, GALE, GALNT7, GALNTL5, GAPDHS, GAPT, GAPVD1, GAREM1, GARIN2,
GARIN3, GARIN4, GARNL3, GART, GAS1, GASK1A, GASK1B, GBE1, GBP3, GBP4, GCC2, GCLC, GCNA, GCNT2, GCNT7, GDAP1, GDF6, GDF7, GDPD5, GEM, GEMIN4, GET4, GFI1, GGA1, GGA3,
GGN, GGPS1, GIGYF2, GIMAP2, GIMAP7, GINM1, GIPC2, GJA9, GK, GK2, GKAP1, GLB1, GLCCI1, GLE1, GLG1, GLIPR1L1, GLIPR1L2, GLIPR2, GLIS3, GLRX2, GLRX5, GLT8D2, GLUD2, GLUL, GLYR1,
GMCL1, GMEB2, GML, GMPS, GNA11, GNA12, GNA13, GNA15, GNAI2, GNAL, GNAQ, GNG11, GNG5, GNPDA1, GNPTG, GNRHR, GNRHR2, GNS, GOLGA1, GOLGA5, GOLGA6A, GOLGA8F, GOLGA8G, GOLPH3, GORAB,
GORASP2, GOSR1, GOT1, GOT1L1, GPAA1, GPAT2, GPAT3, GPATCH11, GPATCH8, GPBP1, GPBP1L1, GPC5, GPCPD1, GPD2, GPHN, GPI, GPN1, GPR135, GPR137, GPR157, GPR18, GPR87, GPRC5B, GPRC5D, GPRIN1,
GPS1, GPS2, GPX2, GPX4, GPX5, GRAMD1C, GRB10, GRB14, GRB7, GRHL3, GRHPR, GRID1, GRINA, GRIPAP1, GRK2, GRK4, GRK5, GRM1, GRPEL1, GRSF1, GSC, GSG1, GSN, GSTCD, GSTM1,
GSTM2, GSTM3, GSTM4, GSTO2, GTF2A1L, GTF2B, GTF2H2C, GTF2H3, GTF2IRD2, GTF3C4, GTPBP2, GTPBP4, GTSF1, GUCA1A, GXYLT1, H1-7, H2AC1, H2BC1, H2BW1, H3-3A, H3-3B, H3-4, H3-5, H3BM72_HUMAN, H3BT92_HUMAN,
H6PD, HACD2, HACE1, HACL1, HADHA, HARBI1, HARS1, HAS3, HASPIN, HAT1, HAUS1, HAUS6, HAUS7, HBP1, HCCS, HCFC2, HDAC11, HDAC2, HDAC4, HDAC5, HDHD2, HDHD5, HEATR9, HECTD1, HECTD3,
HELLS, HENMT1, HERPUD1, HERPUD2, HEXIM2, HEY2, HGD, HHAT, HHIP, HIBADH, HIBCH, HIC2, HID1, HINFP, HINT1, HIPK1, HIPK2, HIPK4, HK2, HLF, HLTF, HM13, HMCN2, HMGB1, HMGB4,
HMGCL, HMX2, HNMT, HNRNPAB, HOMEZ, HOOK1, HORMAD1, HORMAD2, HOXB13, HOXB4, HP1BP3, HPD, HPGD, HPS4, HPSE2, HRG, HS2ST1, HS3ST1, HSD11B1, HSD17B2, HSD17B3, HSD17B6, HSD3B7, HSDL2, HSF2BP,
HSF5, HSFX1, HSFX2, HSFY1, HSFY2, HSP90AB1, HSPA13, HSPA14, HSPA4L, HSPB7, HSPB9, HSPBAP1, HSPH1, HTR2A, HTR7, HVCN1, HYCC1, HYCC2, HYDIN, HYLS1, HYPK, ICE2, IDE, IDH2, IFFO1,
IFIT1, IFNGR1, IFT122, IFT172, IFT43, IFT54, IFT56, IFT57, IFT70A, IFT74, IFT80, IFT88, IGFBP7, IGFBPL1, IGFN1, IGLL1, IGSF1, IGSF10, IGSF11, IHH, IHO1, IKBIP, IKBKB, IKZF2, IL11,
IL12RB1, IL13RA2, IL15, IL16, IL17RD, IL17RE, IL1RAPL1, IL20, IL25, IL37, IL4I1, IL4R, IL7R, ILDR1, ILKAP, IMP3, IMP4, IMPACT, INCA1, INCENP, ING1, INHA, INHBA, INO80, INO80D,
INPP4A, INPP4B, INPP5F, INSL3, INSL6, INTS1, INTS13, INTS2, INTS3, INTS6, INTS7, INTS8, IPO11, IPO13, IPO5, IPO7, IPO8, IPPK, IQCE, IQCN, IQGAP2, IQUB, IRAG2, IRF2BP1, IRGC,
IRX4, ISG15, ISG20L2, ISL1, IST1, ISY1, ISY1-RAB43, ISYNA1, ITGA3, ITGA4, ITGAV, ITGB3BP, ITPRID2, ITPRIP, ITPRIPL1, IVD, IVNS1ABP, IWS1, IZUMO1, IZUMO2, IZUMO4, J3QL51_HUMAN, JAG1, JAKMIP1, JAKMIP3,
JARID2, JAZF1, JHY, JPT1, JPT2, JRKL, JUN, KALRN, KANK1, KANSL1, KANSL1L, KANSL3, KASH5, KAT2A, KAT5, KAT7, KATNAL2, KATNBL1, KAZN, KCMF1, KCND1, KCNE1, KCNIP1, KCNJ13, KCNK6,
KCNMA1, KCNMB2, KCNN4, KCNT1, KCTD12, KCTD17, KCTD18, KCTD19, KCTD3, KCTD7, KCTD9, KDELR2, KDM1A, KDM2A, KDM2B, KDM3A, KDM4B, KDM4C, KDM4D, KDM5A, KEL, KGD4, KHDC3L, KHDRBS3, KIAA0319L,
KIAA0586, KIAA1549, KIAA2013, KIDINS220, KIF18A, KIF18B, KIF1C, KIF20B, KIF21A, KIF22, KIF24, KIF26A, KIF27, KIF2A, KIF2B, KIF2C, KIF3A, KIF3B, KIF4A, KIF6, KIF9, KIFAP3, KIFC3, KIN, KLC2,
KLC4, KLF17, KLF5, KLF7, KLHDC10, KLHDC3, KLHL10, KLHL12, KLHL13, KLHL15, KLHL25, KLHL7, KLK11, KLK2, KLK3, KLK6, KLK7, KLRK1, KMT2C, KMT5A, KMT5B, KNL1, KNSTRN, KNTC1, KPNA1,
KPNA2, KPNA3, KPNA4, KPNA5, KPNB1, KRAS, KRCC1, KREMEN2, KRR1, KRT10-AS1, KRT23, KRT33A, KRT72, KRT8, KRT80, KRTAP21-3, KRTAP5-9, KRTAP6-2, KRTCAP2, KRTDAP, KSR2, KTN1, L3HYPDH, L3MBTL4, LAMB4,
LAMP1, LAMP3, LAMP5, LANCL1, LANCL2, LARP1B, LARP7, LARS2, LATS2, LBX1, LCA5, LCMT1, LCP1, LCP2, LDHAL6B, LDHC, LDLRAD3, LDLRAD4, LEF1, LEMD1, LEMD3, LEPROT, LETM1, LETM2, LGALS8,
LGI4, LHX8, LHX9, LIAS, LIAT1, LIG3, LIG4, LIMS1, LIMS3, LIMS4, LIN7A, LIN7B, LIN9, LINC02903, LINC02912, LIPE, LIPJ, LLGL2, LMBR1L, LMBRD2, LMF1, LMLN, LMNTD1, LNX1, LOC440335,
LOXHD1, LOXL4, LPAR1, LPAR3, LPAR6, LPCAT4, LPGAT1, LPIN1, LRAT, LRCH3, LRFN4, LRGUK, LRIT1, LRP10, LRPPRC, LRRC19, LRRC37A, LRRC37A3, LRRC37B, LRRC3B, LRRC41, LRRC46, LRRC52, LRRC55, LRRC8B,
LRRCC1, LRRFIP2, LRRK2, LRRN1, LRTM2, LRTOMT, LRWD1, LSG1, LSM14A, LSM14B, LSMEM1, LSR, LTF, LTN1, LUM, LUZP1, LUZP4, LY86, LYAR, LYPD4, LYPD6, LYPLA1, LYPLA2, LYRM2, LYSMD3,
LYZL1, LYZL2, LYZL4, LYZL6, LZTFL1, LZTS2, M1AP, MACROD2, MAD1L1, MAD2L1, MADD, MAEL, MAGEA1, MAGEA11, MAGEA3, MAGEB18, MAGED1, MAGED2, MAGEE1, MAGEH1, MAK, MAK16, MALT1, MAMDC2, MAMDC4,
MAMLD1, MAMSTR, MAN1A1, MAN1B1, MAN2A2, MAN2C1, MANEAL, MANSC1, MAP10, MAP1LC3B, MAP1S, MAP2K4, MAP2K7, MAP3K12, MAP3K13, MAP3K15, MAP3K2, MAP4K3, MAP4K4, MAP4K5, MAP7D2, MAP7D3, MAPK15, MAPKBP1, MARCHF10,
MARCHF7, MARCHF8, MARF1, MARVELD3, MAST2, MAT2A, MATK, MATN2, MATR3, MAU2, MB21D2, MBD1, MBD2, MBD4, MBD6, MBNL1, MBNL3, MBOAT1, MBOAT2, MBTPS1, MCAT, MCCC2, MCF2, MCM10, MCM3,
MCM4, MCM8, MCMDC2, MCPH1, MCU, MDH1B, MDM4, MDN1, ME1, MEA1, MED1, MED20, MED22, MED23, MED25, MED29, MED31, MED4, MED6, MED8, MEF2B, MEF2D, MEGF11, MEIS2, MEIS3,
MELK, MEMO1, MEP1B, METTL13, METTL15, METTL23, METTL2B, METTL4, MEX3B, MFAP3, MFAP3L, MFN1, MFN2, MFSD1, MFSD2A, MFSD6L, MFSD8, MGAT4C, MGST1, MIA2, MIB2, MICAL1, MICAL2, MICAL3, MICU2,
MIEF1, MIER1, MIER3, MINDY1, MINDY3, MIOS, MIP, MIS18A, MIS18BP1, MITD1, MKLN1, MKRN1, MLF1, MLF2, MLL4_HUMAN, MLLT10, MLLT3, MLLT6, MLST8, MMP2, MMP28, MMS22L, MMUT, MNS1, MOB2,
MOB3B, MOGS, MOK, MON2, MORC1, MORC2, MORC4, MORF4L1, MOSPD2, MOV10, MOV10L1, MPI, MPLKIP, MPP7, MR1, MRAS, MRGPRX3, MRM1, MROH7, MRPL33, MRPL36, MRPL51, MRPS18A, MRPS31, MRPS5,
MRRF, MRTFA, MRTFB, MRTO4, MS4A14, MS4A6E, MSH2, MSH4, MSMO1, MSMP, MSR1, MSTO1, MT1H, MTA3, MTBP, MTCH1, MTCL1, MTDH, MTFR1, MTFR2, MTG2, MTHFD1L, MTHFD2L, MTM1, MTMR2,
MTMR6, MTMR9, MTNAP1, MTPAP, MTR, MTREX, MTRFR, MTSS1, MTUS1, MTX1, MTX2, MUC19, MUC4, MUC6, MXD3, MYB, MYBBP1A, MYC, MYEF2, MYL12A, MYL2, MYL5, MYLK, MYNN, MYO18A,
MYO18B, MYO1D, MYO7A, MYO7B, MYO9A, MYOCD, MYOM3, MYOZ3, MYRIP, MYT1L, NAA38, NAA60, NACA, NACA2, NAE1, NAGLU, NAIP, NANOGNB, NANOGP1, NANOS1, NANOS2, NAPA, NAPB, NASP, NAT10,
NAXD, NBEA, NBL1, NBN, NBPF11, NBPF3, NBPF4, NBR1, NCAM1, NCAM2, NCAPG2, NCBP1, NCEH1, NCOA1, NCOA2, NCOA6, NCOA7, NCSTN, NDE1, NDN, NDRG3, NDUFAF3, NECAP2, NEDD1, NEDD4,
NEDD4L, NEFH, NEGR1, NEIL1, NEIL2, NEK10, NEK2, NEK5, NEK8, NELFA, NELFE, NEMP2, NEU3, NEURL4, NFATC4, NFRKB, NFS1, NFX1, NFXL1, NFYA, NGRN, NHERF2, NHLRC3, NHS, NIBAN2,
NICN1, NID1, NINL, NIPBL, NISCH, NIT2, NKAP, NKIRAS2, NKX3-1, NLRC4, NLRP4, NMBR, NME5, NME9, NMUR1, NOG, NOMO2, NOP53, NOS1, NOSTRIN, NOTO, NOX5, NOXO1, NOXRED1, NPAT,
NPC2, NPEPL1, NPFF, NPHP4, NPL, NPM1, NPNT, NPPA, NPY1R, NR2C1, NR2C2, NR4A2, NR6A1, NRBP2, NRDC, NSMCE3, NSRP1, NSUN3, NSUN4, NSUN7, NT5C1B, NT5C3A, NT5C3B, NT5DC1, NTF4,
NTMT1, NTN1, NTRK1, NUB1, NUBPL, NUDCD2, NUDT16L1, NUF2, NUMB, NUP107, NUP153, NUP155, NUP160, NUP210, NUP210L, NUP214, NUP35, NUP42, NUP43, NUP58, NUP62, NUP85, NUP98, NUS1, NUTM1,
NXF2, NXF2B, NXF3, NXN, NXT2, OBI1, ODAD1, ODAD2, ODAD3, ODAPH, ODC1, ODF2, ODF2L, OGFRL1, OGN, OLA1, OLFML2B, OOSP2, OPA3, OPALIN, OPTN, OR10A3, OR10A4, OR10AD1, OR10C1,
OR10J1, OR10J5, OR10S1, OR13A1, OR13C5, OR1C1, OR1E1, OR1J2, OR1J4, OR1K1, OR1Q1, OR2A5, OR2AG1, OR2AT4, OR2L2, OR2L3, OR2M3, OR2M4, OR2T2, OR2Z1, OR4C13, OR4D1, OR4D5, OR4F6, OR4K1,
OR4M1, OR4M2, OR51E1, OR51E2, OR51G1, OR51S1, OR52D1, OR52E8, OR52H1, OR52I2, OR52K1, OR52N5, OR56A4, OR5A1, OR5A2, OR5B2, OR5C1, OR5H1, OR5H14, OR5K1, OR5L2, OR6B1, OR6F1, OR6K2, OR6Q1,
OR6V1, OR6X1, OR7A5, OR7C1, OR7D4, OR8B8, OR8D2, OR9A2, OR9A4, OR9K2, ORAI1, ORC3, ORC6, ORMDL2, ORMDL3, OSBP2, OSCP1, OSER1, OSGIN2, OSTM1, OTOA, OTOG, OTUD4, OTUD6A, OTUD7B,
OTULIN, OVGP1, OXCT2, P14, P2RX2, P2RY12, P2RY14, P3H1, P4HA3, PAAF1, PABPC3, PABPC5, PACRG, PACSIN2, PAFAH1B2, PAFAH2, PAIP2, PAK1IP1, PALB2, PALD1, PALS2, PAN2, PANK2, PAOX, PAPLN,
PAPOLA, PAPOLB, PAQR3, PAQR7, PARD3, PARG, PARN, PARP11, PARP12, PARPBP, PARVG, PASD1, PASK, PAXBP1, PAXIP1, PBK, PBX4, PCBP2, PCDH20, PCDHA8, PCDHB13, PCDHB7, PCDHB8, PCDHGA11, PCF11,
PCGF5, PCGF6, PCID2, PCIF1, PCM1, PCNP, PCNX4, PCP2, PCSK4, PCYT2, PDCD6IP, PDE11A, PDE1B, PDE4D, PDE5A, PDE8A, PDE8B, PDE9A, PDGFB, PDGFC, PDGFD, PDHA2, PDIK1L, PDILT, PDK2,
PDK3, PDP1, PDP2, PDPR, PDSS2, PDXDC1, PDXK, PDZD8, PDZRN3, PEF1, PEG10, PELI1, PELI2, PELO, PELP1, PEMT, PEX11G, PEX12, PEX19, PEX5, PFDN2, PFDN4, PFKFB3, PFKFB4, PFKP,
PFN1, PFN4, PGAP1, PGAP2, PGAP4, PGK1, PGK2, PGLYRP2, PGM3, PGRMC2, PHACTR4, PHB1, PHC2, PHC3, PHETA1, PHF13, PHF19, PHF7, PHLDB2, PHLDB3, PHTF2, PIAS2, PIDD1, PIF1, PIGB,
PIGF, PIGL, PIGN, PIGO, PIGP, PIGT, PIH1D2, PIK3C2G, PIK3C3, PILRB, PIM2, PIN4, PIP, PIP4K2C, PIP4P1, PIP5K1B, PITPNA, PITPNB, PITRM1, PIWIL1, PIWIL2, PIWIL4, PKD1L1, PKD1L2, PKD2L1,
PKD2L2, PKDREJ, PKMYT1, PLA1A, PLA2G2A, PLA2G6, PLAA, PLAAT2, PLAAT3, PLAAT4, PLAAT5, PLAC9, PLAGL2, PLAT, PLBD2, PLCB1, PLCB2, PLCG1, PLCH1, PLCL2, PLD1, PLEKHA1, PLEKHB2, PLEKHG4, PLEKHH3,
PLEKHM2, PLEKHM3, PLEKHN1, PLK4, PLPP1, PLPP5, PLPP6, PLS1, PLSCR2, PLSCR4, PLXDC1, PLXNA4, PM20D2, PMFBP1, PMP2, PNLDC1, PNMA1, PNMA3, PNMT, PNPLA6, PNPLA8, PNRC2, POC1A, POC1B, POC5,
PODN, POFUT2, POFUT4, POGLUT3, POGZ, POLB, POLG, POLK, POLL, POLR1A, POLR1B, POLR1G, POLR2A, POM121, POMT1, POMT2, PON2, POPDC1, POTED, POTEE, POU2F3, POU4F2, POU5F2, PP2D1, PPEF1,
PPFIBP2, PPIB, PPIL6, PPIP5K1, PPM1A, PPM1E, PPM1J, PPM1K, PPM1M, PPM1N, PPP1CB, PPP1R12A, PPP1R12C, PPP1R13L, PPP1R2, PPP1R35, PPP1R36, PPP1R3F, PPP1R42, PPP2R1B, PPP2R2C, PPP2R2D, PPP2R5A, PPP2R5C, PPP2R5E,
PPP3CB, PPP3CC, PPP3R1, PPP3R2, PPP6R1, PPP6R2, PPP6R3, PPT1, PRAC1, PRAME, PRAP1, PRDM4, PRDM9, PRDX6, PRELID2, PREPL, PRKAA1, PRKACA, PRKACB, PRKACG, PRKAG1, PRKAR1A, PRKAR1B, PRKAR2A, PRKAR2B,
PRKCH, PRKCI, PRKD1, PRKD3, PRKG1, PRKN, PRKRA, PRL, PRLR, PRM1, PRM2, PRMT2IP, PRMT5, PRND, PRNP, PRNT, PROCA1, PROK1, PROK2, PROKR1, PROKR2, PRORP, PRPF38B, PRPF40B, PRPF6,
PRPF8, PRPS1L1, PRPS2, PRR7, PRRC1, PRRC2C, PRRT2, PRSS1, PRSS12, PRSS37, PRSS38, PRSS50, PRSS54, PRSS57, PRSS58, PRSS8, PRUNE1, PSAPL1, PSD3, PSEN2, PSG3, PSIP1, PSMA1, PSMA3, PSMA5,
PSMA6, PSMA8, PSMC1, PSMD1, PSMD12, PSMD14, PSMD2, PSMD5, PSMD6, PSMD8, PSTPIP2, PTBP3, PTCHD3, PTGDS, PTGES3, PTGR3, PTK2B, PTK7, PTMA, PTN, PTP4A1, PTP4A2, PTPA, PTPDC1, PTPN12,
PTPN2, PTPN3, PTPRG, PTRH2, PTTG1, PUDP, PUF60, PUS1, PUS10, PUS7L, PWWP3B, PXDNL, PXN, PXT1, PXYLP1, Q02387_HUMAN, Q96MC4_HUMAN, QSOX2, QTGAL, QTRT2, R3HDM2, RAB11FIP3, RAB11FIP4, RAB11FIP5, RAB18,
RAB27B, RAB28, RAB2B, RAB33B, RAB37, RAB3GAP1, RAB3GAP2, RAB40C, RAB5B, RAB5C, RAB6A, RABEP1, RABGEF1, RABIF, RABL3, RAD1, RAD17, RAD21, RAD23A, RAD23B, RAD50, RAD51, RAD52, RAD54L, RAD9A,
RAD9B, RADIL, RAE1, RAG1, RAG2, RAI1, RAI14, RALGAPB, RALGPS2, RALY, RAN, RANBP17, RANBP3, RANBP3L, RANBP9, RANGRF, RAP1B, RAP2C, RAPGEF1, RAPGEF4, RARRES2, RARS2, RASA1, RASA3, RASD1,
RASGEF1C, RASGRP1, RASL12, RASSF6, RASSF8, RB1, RBAK, RBBP5, RBBP8, RBL1, RBL2, RBM10, RBM14-RBM4, RBM15, RBM17, RBM19, RBM25, RBM26, RBM28, RBM33, RBM34, RBM4, RBM44, RBM46, RBM48,
RBM5, RBM7, RBMX, RBMXL2, RBMXL3, RBMY1A1, RBMY1D, RBMY1F, RBMY1J, RBPJ, RBPMS2, RBSN, RBX1, RC3H1, RCAN3, RCBTB1, RCBTB2, RCC1, RCC1L, RCOR3, RDH11, REC114, RECQL5, REEP1, REEP6,
REG3G, REP15, REST, RET, RETREG2, RETSAT, REV1, REV3L, REXO4, RFC1, RFC4, RFESD, RFFL, RFPL4B, RFWD3, RFX1, RFX2, RFX3, RFX4, RFX5, RFX6, RFX7, RFXAP, RGL2, RGL4,
RGMA, RGPD1, RGPD2, RGPD5, RGPD6, RGS11, RGS19, RGS22, RGS3, RGS7, RGSL1, RHBDD1, RHBDL2, RHEB, RHEBL1, RHOBTB1, RHOT1, RHOXF1, RHOXF2, RHPN2, RIC1, RIC8B, RIF1, RIGI, RILP,
RIMKLB, RINT1, RIPOR1, RIPPLY3, RLIG1, RLN1, RLN2, RMDN2, RMI1, RMI2, RMND1, RMP64, RNASE1, RNASE11, RNASE9, RNASEH2B, RNASEK, RNF113B, RNF114, RNF123, RNF125, RNF133, RNF138, RNF14, RNF144B,
RNF145, RNF146, RNF148, RNF168, RNF17, RNF182, RNF185, RNF19A, RNF212, RNF217, RNF32, RNF38, RNF4, RNF44, RNF6, RNFT1, RNFT2, RNH1, RNPC3, RO60, ROMO1, ROPN1, ROPN1B, ROPN1L, RORA,
RPAP1, RPGRIP1L, RPL10L, RPL13A, RPL15, RPL17, RPL21, RPL22L1, RPL26, RPL3, RPL31, RPL35, RPL36A, RPL37A, RPL41, RPLP2, RPP38, RPS10, RPS11, RPS12, RPS17, RPS20, RPS23, RPS26, RPS28,
RPS3, RPS6, RPS6KA1, RPS6KC1, RPS6KL1, RPTOR, RRP1, RRP15, RRP1B, RSBN1, RSPH1, RSPH6A, RSPH9, RSPO2, RSRC1, RTCB, RTEL1, RTKN2, RTN4, RTTN, RUFY3, RUNDC3A, RUSF1, RUVBL2, RXFP4,
S100A4, S100Z, S1PR3, SACK1H, SACM1L, SAMD9, SAP130, SARNP, SARS1, SASH3, SATL1, SAXO1, SAXO4, SAXO6, SAYSD1, SBNO2, SCAF11, SCAF4, SCAF8, SCAND3, SCAPER, SCARB1, SCARF1, SCEL, SCML2,
SCML4, SCNN1B, SCNN1D, SCUBE3, SCYL1, SCYL3, SDC2, SDCCAG8, SDF2L1, SDF4, SDK2, SEC13, SEC14L1, SEC16A, SEC16B, SEC23A, SEC31A, SEC31B, SEC61A2, SEC63, SECISBP2, SECISBP2L, SEL1L2, SEL1L3, SELENBP1,
SELENOW, SEMA3C, SEMA3D, SEMG1, SEMG2, SENP1, SENP5, SENP6, SEPSECS, SEPTIN10, SEPTIN11, SEPTIN12, SEPTIN14, SEPTIN2, SEPTIN4, SEPTIN6, SERAC1, SERBP1, SERHL2, SERINC1, SERP1, SERPINA5, SERPINB5, SERPINB6, SERPINB9,
SERPINE2, SERPINH1, SESN2, SET, SETD2, SETD3, SETD4, SETD9, SETDB2, SETX, SF3B2, SF3B3, SFI1, SFMBT1, SFRP4, SFXN1, SGCE, SGMS1, SGMS2, SGO2, SGPL1, SGSH, SGSM2, SH2D3C, SH2D4A,
SH2D6, SH3D19, SH3RF2, SH3YL1, SHARPIN, SHB, SHBG, SHC4, SHCBP1, SHISA2, SHISA3, SHISAL2A, SHMT1, SHOC2, SHPK, SHTN1, SIAE, SIAH1, SIGLECL1, SIK1, SIK3, SIKE1, SIMC1, SIN3A, SIPA1L2,
SIRAL2, SIRPD, SIRT1, SIRT2, SIRT3, SIRT4, SIRT5, SIRT7, SKA3, SKAP2, SLA2, SLAMF1, SLC10A1, SLC10A6, SLC10A7, SLC12A4, SLC12A6, SLC12A7, SLC14A2, SLC16A1, SLC16A10, SLC16A7, SLC16A9, SLC19A1, SLC19A2,
SLC1A6, SLC22A14, SLC22A16, SLC24A4, SLC25A1, SLC25A2, SLC25A24, SLC25A27, SLC25A3, SLC25A30, SLC25A31, SLC25A32, SLC25A33, SLC25A35, SLC25A36, SLC25A39, SLC25A45, SLC26A2, SLC26A9, SLC27A3, SLC2A14, SLC2A4RG, SLC2A5, SLC2A8, SLC30A3,
SLC30A4, SLC30A9, SLC31A1, SLC35A5, SLC35F2, SLC35G3, SLC36A1, SLC36A2, SLC36A3, SLC38A12, SLC38A9, SLC39A10, SLC39A13, SLC39A2, SLC40A1, SLC41A1, SLC41A2, SLC41A3, SLC44A2, SLC44A5, SLC45A3, SLC45A4, SLC46A2, SLC46A3, SLC4A10,
SLC4A3, SLC4A4, SLC4A9, SLC60A2, SLC61A1, SLC66A2, SLC66A3, SLC6A16, SLC6A2, SLC6A8, SLC7A7, SLC8A2, SLC9B1, SLC9B2, SLC9C1, SLC9C2, SLCO2A1, SLCO3A1, SLCO6A1, SLF1, SLF2, SLFNL1, SLIRP, SLIT3, SLK,
SLTM, SMAD3, SMAP1, SMARCA5, SMARCAD1, SMARCAL1, SMARCC1, SMARCE1, SMC1B, SMC4, SMC6, SMCHD1, SMCO3, SMCP, SMG5, SMG6, SMG7, SMG8, SMIM12, SMIM14, SMIM20, SMN1, SMN2, SMNDC1, SMOC2,
SMPD1, SMPD4, SMURF1, SMYD2, SMYD3, SNAI1, SNAP23, SNAP91, SNCAIP, SNIP1, SNN, SNRNP27, SNRNP48, SNRNP70, SNTA1, SNW1, SNX1, SNX10, SNX11, SNX14, SNX17, SNX31, SOCS5, SOD2, SOFU1,
SOHLH1, SOHLH2, SOS1, SOSTDC1, SOX12, SOX30, SOX5, SOX6, SOX9, SP1, SP8, SPA17, SPACA1, SPACA3, SPACA4, SPACA5B, SPACA7, SPACA9, SPACDR, SPAG1, SPAG11A, SPAG11B, SPAG16, SPAG17, SPAG5,
SPAG6, SPAG8, SPAG9, SPAM1, SPANXA2, SPANXB1, SPANXC, SPANXD, SPATA16, SPATA17, SPATA18, SPATA19, SPATA2, SPATA20, SPATA21, SPATA22, SPATA31A3, SPATA31A7, SPATA31B1P, SPATA31D1, SPATA31E1, SPATA31F1, SPATA31H1, SPATA32, SPATA33,
SPATA4, SPATA6, SPATA7, SPATA9, SPATC1, SPATS2, SPC25, SPCS2, SPDEF, SPDYE1, SPDYE2, SPDYE3, SPECC1, SPEF1, SPEF2, SPEM2, SPG11, SPHK1, SPHK2, SPINK2, SPINT3, SPINT4, SPIRE1, SPMAP2, SPMIP4,
SPMIP6, SPMIP8, SPMIP9, SPO11, SPOCD1, SPOCK1, SPOUT1, SPPL2C, SPPL3, SPRTN, SPSB3, SPZ1, SRCAP, SREK1, SRP14, SRP19, SRPK3, SRPX, SRRM1, SRRM2, SRRT, SRSF1, SRSF12, SRSF2, SRSF5,
SRSF7, SS18L1, SSMEM1, SSNA1, SSPN, SSR2, SSR3, SSUH2, SSX2B, SSX2IP, SSX3, ST13, ST14, ST7, ST7L, ST8SIA6, STAG3, STAM2, STARD5, STARD9, STAT1, STAT4, STEAP2, STIP1, STK10,
STK25, STK31, STK33, STK36, STK39, STK40, STKLD1, STMN1, STOML1, STOX1, STPG1, STRA6, STRBP, STRN4, STX2, STX4, STXBP3, SUB1, SUCLA2, SUCLG2, SUCO, SUFU, SUGP1, SUGP2, SULF1,
SULT4A1, SUMF1, SUMF2, SUMO2, SUN1, SUN3, SUN5, SUPT16H, SUPT20H, SUPT3H, SUPT4H1, SUPT6H, SUPV3L1, SUSD2, SUSD3, SUV39H2, SV2B, SYCE1, SYCE2, SYCE3, SYCP1, SYCP2, SYCP2L, SYCP3, SYNE1,
SYNE2, SYNJ2, SYPL1, SYPL2, SYT16, SYT8, SYTL2, SZT2, TAB2, TAC1, TACC1, TACC2, TADA2A, TADA3, TAF11, TAF15, TAF1L, TAF5, TAF6L, TAF7L, TAF8, TAF9, TAGLN2, TAOK2, TAPT1,
TARDBP, TARM1, TARS1, TASOR, TASOR2, TAX1BP1, TBATA, TBC1D10B, TBC1D13, TBC1D14, TBC1D15, TBC1D22A, TBC1D26, TBC1D3, TBC1D32, TBC1D3B, TBC1D3F, TBC1D3G, TBC1D4, TBC1D5, TBC1D7, TBCD, TBCE, TBK1, TBPL1,
TBX1, TBX21, TC2N, TCAP, TCP1, TCP10L, TCP10L2, TCP10L3, TCP11, TCTN1, TCTN3, TDRD1, TDRD10, TDRD12, TDRD3, TDRD5, TDRD6, TDRD7, TDRD9, TDRP, TEAD2, TECPR1, TECR, TEDDM1, TEKT1,
TEKT2, TEKT3, TEKT4, TEKT5, TEKTL1, TELO2, TENT4B, TERB1, TES, TESK2, TESMIN, TEX10, TEX101, TEX11, TEX12, TEX13A, TEX14, TEX15, TEX19, TEX28, TEX28P1, TEX28P2, TEX35, TEX38, TFAP2A,
TFDP2, TFG, TFIP11, TGFB1I1, TGFB3, TGFBR1, TGIF2LX, TGIF2LY, TGM4, TGOLN2, THAP12, THAP6, THAP8, THBS1, THBS2, THEMIS2, THOC2, THOC6, THOC7, THOP1, THPO, THRA, THRB, THUMPD3, TIAM2,
TICAM1, TIGD4, TIMM17A, TIMM23, TIMM8B, TIPARP, TJAP1, TJP2, TJP3, TK2, TKTL1, TKTL2, TLCD3B, TLCD5, TLE3, TLE4, TLE5, TLK1, TLK2, TLL1, TLR2, TLR3, TLR5, TLR7, TM2D1,
TM2D2, TM4SF19, TMBIM6, TMC1, TMC2, TMC5, TMCO5A, TMED5, TMEM106A, TMEM107, TMEM11, TMEM117, TMEM126A, TMEM127, TMEM132B, TMEM132C, TMEM135, TMEM156, TMEM161B, TMEM163, TMEM167A, TMEM167B, TMEM168, TMEM18, TMEM182,
TMEM185A, TMEM200B, TMEM209, TMEM217, TMEM220, TMEM234, TMEM239, TMEM245, TMEM25, TMEM254, TMEM266, TMEM31, TMEM42, TMEM63B, TMEM63C, TMEM64, TMEM67, TMEM68, TMEM71, TMEM78, TMEM97, TMOD3, TMPPE, TMPRSS12, TMPRSS2,
TMTC1, TNFAIP3, TNFRSF10D, TNFRSF6B, TNFRSF8, TNFSF4, TNKS, TNKS2, TNP1, TNRC6B, TNS2, TOB1, TOLLIP, TOM1L2, TOMM40, TOMM6, TOP1MT, TOP3A, TOPAZ1, TOPBP1, TP53BP2, TP53I11, TP53INP2, TP53TG3, TP53TG3B,
TP53TG3C, TP53TG5, TP63, TP73, TPCN2, TPGS2, TPK1, TPM4, TPP2, TPRKB, TPRX1, TPTE, TPTE2, TPX2, TRA2A, TRAF5, TRAF6, TRAPPC11, TRAPPC2, TRAPPC8, TREX1, TRIM11, TRIM14, TRIM17, TRIM22,
TRIM24, TRIM34, TRIM36, TRIM37, TRIM42, TRIM45, TRIM49, TRIM49C, TRIM6, TRIM60, TRIM61, TRIM69, TRIML1, TRIML2, TRMT10A, TRMT10C, TRMT112, TRMT1L, TRMT44, TRMT61A, TRPC4AP, TRPC6, TRPM4, TRPM8, TRPS1,
TRPV1, TRUB1, TRUB2, TSACC, TSC1, TSC22D1, TSC22D3, TSEN15, TSGA10, TSHZ2, TSHZ3, TSLP, TSNAX, TSPAN1, TSPAN31, TSPAN5, TSPY1, TSPYL1, TSPYL2, TSPYL4, TSPYL5, TSPYL6, TSSK1B, TSSK2, TSSK3,
TSSK4, TTBK1, TTBK2, TTC17, TTC21A, TTC21B, TTC23L, TTC28, TTC3, TTC7A, TTC8, TTI1, TTI2, TTK, TTLL1, TTLL10, TTLL2, TTLL3, TTLL4, TTLL5, TTLL7, TTLL9, TUBA3C, TUBA3D, TUBA3E,
TUBE1, TUBG1, TUBGCP3, TUBGCP5, TULP2, TUT1, TVP23C, TWF1, TWF2, TWSG1, TXNDC16, TXNDC2, TXNDC9, TXNRD1, TXNRD2, TYRO3, TYW1, TYW3, UAP1, UBA2, UBAP1, UBAP2, UBE2D2, UBE2D3, UBE2E2,
UBE2G1, UBE2L3, UBE2NL, UBE2R2, UBE3A, UBE3B, UBE3D, UBE4B, UBL3, UBL4B, UBN2, UBR2, UBR3, UBR7, UBTF, UBXN11, UBXN7, UEVLD, UFL1, UFSP1, UGCG, UGGT2, UGT2B17, UGT3A1, UGT8,
UHMK1, UHRF2, UIMC1, ULBP1, ULBP3, ULK2, ULK3, ULK4, UMODL1, UNC119, UNC45A, UNC50, UNC5B, UNC80, UNK, UPF2, URI1, USF1, USO1, USP1, USP12, USP13, USP16, USP19, USP2,
USP21, USP26, USP32, USP34, USP36, USP37, USP38, USP40, USP43, USP44, USP46, USP47, USP6NL, USP7, USP8, USP9X, USP9Y, USPL1, UTP15, UTP6, VAMP2, VANGL1, VARS1, VARS2, VASH2,
VCL, VCPIP1, VCPKMT, VDR, VEZT, VIM, VIP, VIPR1, VIRMA, VPREB3, VPS13A, VPS35, VPS35L, VPS37A, VPS39, VPS41, VPS4B, VPS50, VPS51, VPS54, VPS8, VRK2, VRK3, VSIG1, VSIG10,
VSNL1, VTCN1, VWA1, VWA5B1, WAC, WASF1, WASF2, WASHC3, WASHC4, WBP2NL, WBP4, WDR13, WDR24, WDR26, WDR35, WDR41, WDR44, WDR45, WDR45B, WDR47, WDR48, WDR6, WDR62, WDR74, WDR75,
WDR83OS, WDR93, WDSUB1, WEE1, WFDC1, WFDC11, WFDC2, WHRN, WIPF2, WIPI1, WIPI2, WNT1, WNT2, WNT7B, WSCD2, WT1, WWP1, WWP2, XAF1, XIRP2, XK, XKR3, XKR9, XPC, XPNPEP3,
XPO1, XPO5, XPO6, XPO7, XPR1, XRCC2, XRN1, XRN2, XRRA1, XYLB, YOD1, YPEL1, YQ013_HUMAN, YTHDF1, YTHDF2, YWHAZ, ZBBX, ZBTB10, ZBTB14, ZBTB17, ZBTB21, ZBTB26, ZBTB32, ZBTB33, ZBTB35,
ZBTB37, ZBTB39, ZBTB44, ZBTB46, ZBTB47, ZBTB6, ZBTB8A, ZBTB8B, ZC2HC1C, ZC3H13, ZC3H14, ZC3H18, ZCCHC13, ZCCHC14, ZCCHC17, ZCCHC4, ZCCHC8, ZCWPW1, ZDHHC13, ZDHHC17, ZDHHC19, ZDHHC20, ZDHHC21, ZDHHC23, ZDHHC3,
ZDHHC4, ZER1, ZFAND4, ZFP28, ZFP41, ZFP42, ZFP69, ZFP90, ZFP91, ZFPM2, ZFR, ZFX, ZFY, ZFYVE27, ZFYVE9, ZGLP1, ZGRF1, ZHX3, ZKSCAN3, ZKSCAN8, ZMAT2, ZMPSTE24, ZMYM2, ZMYM6, ZMYND10,
ZMYND12, ZMYND15, ZMYND19, ZMYND8, ZNF10, ZNF100, ZNF106, ZNF107, ZNF133, ZNF135, ZNF140, ZNF160, ZNF165, ZNF169, ZNF177, ZNF18, ZNF181, ZNF182, ZNF184, ZNF19, ZNF202, ZNF207, ZNF219, ZNF221, ZNF223,
ZNF225, ZNF227, ZNF230, ZNF233, ZNF24, ZNF25, ZNF254, ZNF257, ZNF264, ZNF266, ZNF267, ZNF275, ZNF280C, ZNF284, ZNF300, ZNF302, ZNF318, ZNF324B, ZNF326, ZNF329, ZNF331, ZNF333, ZNF334, ZNF345, ZNF346,
ZNF347, ZNF383, ZNF384, ZNF385A, ZNF385B, ZNF395, ZNF398, ZNF415, ZNF419, ZNF420, ZNF431, ZNF433, ZNF436, ZNF439, ZNF443, ZNF451, ZNF454, ZNF473, ZNF474, ZNF479, ZNF480, ZNF487, ZNF490, ZNF501, ZNF502,
ZNF507, ZNF510, ZNF511, ZNF512, ZNF512B, ZNF513, ZNF518B, ZNF532, ZNF541, ZNF543, ZNF546, ZNF547, ZNF548, ZNF550, ZNF551, ZNF552, ZNF555, ZNF564, ZNF565, ZNF567, ZNF568, ZNF571, ZNF575, ZNF577, ZNF580,
ZNF586, ZNF595, ZNF596, ZNF599, ZNF606, ZNF607, ZNF608, ZNF610, ZNF611, ZNF618, ZNF626, ZNF638, ZNF652, ZNF653, ZNF658, ZNF667, ZNF672, ZNF676, ZNF677, ZNF678, ZNF679, ZNF680, ZNF683, ZNF687, ZNF688,
ZNF692, ZNF700, ZNF701, ZNF704, ZNF705A, ZNF705B, ZNF709, ZNF711, ZNF714, ZNF724, ZNF726, ZNF730, ZNF732, ZNF736, ZNF738, ZNF746, ZNF77, ZNF772, ZNF776, ZNF782, ZNF785, ZNF8, ZNF814, ZNF816, ZNF829,
ZNF839, ZNF84, ZNF841, ZNF846, ZNF879, ZNF92, ZNF93, ZNG1E, ZNHIT3, ZNHIT6, ZNRF1, ZNRF4, ZPBP, ZPBP2, ZPLD1, ZRANB1, ZRANB3, ZSCAN2, ZSCAN21, ZSCAN29, ZSCAN31, ZSCAN5A, ZSWIM2, ZSWIM3, ZWILCH,
ZXDC
